Organism: Homo sapiens
Source: Harmonizome dataset GeneRIF Biological Term Annotations
Set type: biological term
Association: gene-biological term associations from literature-supported statements describing functions of genes
Measurement: association by literature curation

Genes (17):
- FFAR4 (free fatty acid receptor 4)
- PTH1R (parathyroid hormone 1 receptor)
- MMP1 (matrix metallopeptidase 1)
- PTEN (phosphatase and tensin homolog)
- NFKB1 (nuclear factor kappa B subunit 1)
- MMP9 (matrix metallopeptidase 9)
- NR1H3 (nuclear receptor subfamily 1 group H member 3)
- PPARG (peroxisome proliferator activated receptor gamma)
- NOS2 (nitric oxide synthase 2)
- TNF (tumor necrosis factor)
- VEGFA (vascular endothelial growth factor A)
- PPARGC1B (PPARG coactivator 1 beta)
- ABCG1 (ATP binding cassette subfamily G member 1)
- FADS2 (fatty acid desaturase 2)
- UCP2 (uncoupling protein 2)
- APOE (apolipoprotein E)
- SREBF1 (sterol regulatory element binding transcription factor 1)

Gene list: epa
